RAD21L1 (RAD21 cohesin complex component like 1)
Homo sapiens, TransmiR v3, ChIP-seq

Level 1: binding at a predicted promoter (6):
hsa-mir-9-3, hsa-mir-10401, hsa-mir-12136, hsa-mir-6724-3, hsa-mir-6724-1, hsa-mir-3648-1
